# spondylometaphyseal dysplasia Kozlowski type

Organism: Rattus norvegicus
Source: Alliance of Genome Resources disease annotations
Evidence codes: IEA electronic annotation

A spondylometaphyseal dysplasia characterized by vetebral platyspondyly and overfaced pedicles, scoliosis, and mild metaphyseal abnormalities in the pelvis that has material basis in heterozygous mutation in the TRPV4 gene on chromosome 12q24.11.

Associated genes (1):
- Trpv4 (transient receptor potential cation channel, subfamily V, member 4): implicated via orthology, IEA based on TRPV4 (Hsa)

Identifier: DOID:0111554
Synonyms: dysmorphism arthrogryposis skeletal maturation advanced; Jequier-Kozlowski syndrome; skeletal dysplasia Jequier-Kozlowski type; SMDK; SMD, Kozlowski Type
Parent terms: is a autosomal dominant disease; is a spondylometaphyseal dysplasia
